Organism: Homo sapiens
Source: Enrichr library CellMarker Augmented 2021
Set type: marker genes of a cell type
Resource: http://biocc.hrbmu.edu.cn/CellMarker/

Genes (99):
ADAM12, ADAMTSL1, ADGRL4, ALCAM, ANGPTL2, AOX1, ARSJ, AXL, BGN, C1QTNF5, C1R, C1S, CAV1, CCDC80, CD59, CDH11, COL12A1, COL16A1, COL1A1, COL1A2, COL3A1, COL4A1, COL4A2, COL5A2, COL6A1,
COPZ2, CRIM1, DDR2, DKK3, EFEMP1, EFEMP2, EHD2, EMP1, ENG, EPAS1, FAM114A1, FAP, FBN1, FN1, FRMD6, FSTL1, GAS6, HEG1, HRH1, HTRA1, IGFBP3, IGFBP4, IGFBP6, IGFBP7, INHBA,
ISLR, ITGBL1, LOX, LPAR1, LTBP2, LUM, MEDAG, MMP14, MMP2, MRGPRF, MYOF, NNMT, NRP1, NT5E, NTN4, OLFML3, OSMR, PAMR1, PARVA, PCDHGC3, PDCD1LG2, PDGFRB, PLAT, PLPP3, PLSCR4,
POSTN, PRRX1, PXDC1, RGS4, RND3, S100A16, SERPINE1, SNAI2, SRPX, SRPX2, STARD13, SYNPO, TAGLN, TGFBI, THBS1, THBS2, THY1, TIMP2, TIMP3, TM4SF1, TNC, TNFRSF11B, TNS2, VEGFC

Gene list: Dental Pulp cell:Dental Pulp
